# frontotemporal dementia and/or amyotrophic lateral sclerosis 7

Organism: Caenorhabditis elegans
Source: Alliance of Genome Resources disease annotations
Evidence codes: IEA electronic annotation

A frontotemporal dementia and/or amyotrophic lateral sclerosis that has material basis in heterozygous mutation in CHMP2B on 3p11.2.

Associated genes (2):
- C01A2.4 (Charged multivesicular body protein 2b): implicated via orthology, IEA based on CHMP2B (Hsa)
- vps-2 (Charged multivesicular body protein 2a): implicated via orthology, IEA based on DID4 (Sce)

Identifier: DOID:0111227
Synonyms: ALS17; ALS17 (FORMERLY); amyotrophic lateral sclerosis 17; AMYOTROPHIC LATERAL SCLEROSIS 17 (FORMERLY); amyotrophic lateral sclerosis type 17; CHMP2B-RELATED
Parent terms: is a Frontotemporal Dementia and/or Amyotrophic Lateral Sclerosis
